Organism: Canis lupus familiaris
Source: Gene Ontology annotations
Aspect: molecular function
Evidence codes: IEA electronic annotation

Genes annotated directly (1):
- THAP4 (THAP domain containing 4): enables, IEA

GO term: peroxynitrite isomerase activity
Catalysis of the reaction: peroxynitrite = nitrate.
Identifier: GO:0062213
Parent terms: is a isomerase activity
